Organism: Homo sapiens
Source: Harmonizome dataset GO Molecular Function Annotations
Set type: molecular function
Association: gene-molecular function associations from curated gene annotations
Measurement: association by literature curation

Genes (592):
DMRT3, ARID5B, LMO2, TBX2, HSF2, CARM1, H2AZ1, ASH2L, SOX12, SRF, ZNF350, CTCFL, HDAC4, NOTCH1, WNT11, SIN3A, BRCA1, CDK9, ARHGAP35, GABPB1, RBBP5, CHD4, KLF15, TBP, ZNF750,
MTERF3, SOX8, PAX4, MSX1, MYF5, FOXM1, YBX1, CHD2, ATF4, GLMP, PAX5, PGR, NFYC, GSX1, FOXH1, XRCC5, HINFP, ELL3, FOXF2, MSX2, MYC, MIXL1, EAF2, ZNF395, EN1,
FOSL1, RAX, DPF2, RARA, FOXK1, HDAC2, POU4F3, PAX6, SUV39H2, ALX1, STAT1, ZNF746, POU2F3, GABPB2, DDN, TFAP2A, HAND1, RBPJL, KDM1A, E2F4, GLI1, MEF2A, ZNF431, CDX2, WNT1,
RB1, ZNF219, HNF1B, CIART, CGGBP1, DMRTA1, BARX2, MRTFA, TIPARP, RBBP4, GTF2B, ZNF174, ELK1, NFE2L1, CTNNB1, NONO, ETV5, FUBP3, CITED1, NOBOX, MYBBP1A, TNF, NEUROD2, KMT2D, OTX2,
KLF4, TFEB, ATF3, TFAP4, LONP1, SMARCA4, LMO4, EGR2, TGIF1, POU4F1, ETV1, MTA1, ARID5A, RFX5, SOX10, FOXD3, NFKB2, NR2F6, ARX, TOX3, STAT5A, MSC, SMYD3, AGO1, PURA,
GADD45A, TCF7L1, KLF5, SAFB, ESR2, CALCOCO1, GLIS2, KLF12, ACTL6A, AEBP1, TBX18, E4F1, NFYB, ELF5, ATMIN, NEUROG3, MESP1, ZNF217, ZBTB16, RFX8, NFIL3, HDAC5, HOXA5, RXRA, HAND2,
CTCF, WT1, BASP1, HNF4A, MEIS2, HHEX, MYBL2, OTX1, CEBPD, GRHL2, GLIS1, RELA, NFE2L2, RUVBL2, E2F1, JUNB, RBPJ, IRF1, RFX3, KLF17, TAF7, PITX2, TRIM24, E2F3, GATA1,
HNRNPU, AEBP2, NR5A2, USP3, FOXI1, SIRT1, NEUROG2, DMRT2, PAX8, FLI1, CRY1, FOXC2, NEUROG1, TCF4, ETV6, POU4F2, CREB3L3, E2F2, CREB3, IRF6, CEBPE, E2F7, MED1, HOXA7, PBX1,
GATA2, ARID3B, NRF1, FOXC1, BCL11A, HSF1, NFKB1, CC2D1B, TBX19, TOP1, SUV39H1, SP1, SFPQ, DLX4, GCFC2, BRD7, MEF2D, SKIL, ELF3, ZNF277, ATOH1, GRHL1, ARID4A, ARNT, PHOX2A,
POU1F1, CREBBP, HEYL, KDM6A, AIRE, SNAI1, ZIC3, TBL1XR1, ZNF335, NKX2-5, ONECUT3, TBXT, TBX20, SOX2, SMARCA2, RXRG, TFAP2D, PRDM5, MBD3, TBL1X, TFAP2B, FOXA1, HNRNPL, CDX1, HNF1A,
RARG, NEUROD6, ZBTB14, NKX2-8, MNT, STAT3, ELK4, FOXP2, BCOR, ATXN3L, HOXB5, HDAC1, PLAG1, SOX1, SMARCE1, ATF1, CRY2, TBR1, IRF2, MYF6, XRCC6, HOXA13, BAHD1, ELK3, TCF7L2,
FOXP4, NR1I2, DMRTC2, CLOCK, MLXIPL, GLI3, GLI2, RFX7, TAF1, PDX1, GATA5, MBD2, BHLHA15, SOX11, MTERF2, GATA6, CREM, ESRRG, NR1D2, PITX3, ZSCAN21, ATF6B, NACC2, SMARCC1, EP300,
FEZF1, NR1H2, MEF2C, NKX3-2, NFIA, DBP, STAT5B, FOXN4, BACH2, SMAD6, NFATC4, SOX18, HOXC11, PER2, XRN2, INSM1, SMAD7, MAZ, NRL, OVOL1, DDIT3, ATF6, MACROH2A1, SMAD5, SCX,
MUC1, CEBPZ, ARRB1, NFATC3, MYOG, PPARA, HOXB3, ERBB4, HMGB2, MITF, BATF3, ISL1, FOXJ2, XBP1, RFX6, MTOR, IRF9, CC2D1A, CREB3L2, IRF4, RELB, TBX15, TNRC18, ATF5, ACTB,
NFYA, TBX5, NHLH1, MED12, ONECUT2, ZNF513, BMAL2, CBX4, FOXF1, RFX4, FEZF2, TBX21, HNRNPK, DMRT1, PER1, PAXBP1, GABPA, PHB1, KLF10, REST, SP3, NFXL1, CUX1, IRF5, GZF1,
FOXO3, YAP1, NFIC, GCM1, GATA4, KLF1, MEN1, HOXD8, GATA3, NKX6-1, CEBPB, PCGF6, AR, NKX3-1, MYT1, HNRNPC, ETV2, NFATC1, NKX2-1, BCL11B, PLAGL1, NR1H4, SMAD3, E2F8, TFAP2E,
TP63, MTF1, ATF2, TAF9, DHX36, SMAD1, RBMX, CIITA, NFX1, HOXA10, UHRF1, MEIS1, PROX1, ZNF281, MTA2, PAX9, DLX5, RORA, SOX17, ARID4B, THRAP3, TAL1, TFAP2C, AGO2, BCL6,
ASCL2, PRMT5, ESRRA, SREBF2, ZGPAT, SREBF1, PHOX2B, RPTOR, WBP2, NFE2L3, ELF1, USF2, IFI16, RXRB, TP53, CDK5RAP2, SPI1, SOX3, CREB1, CUX2, SIX1, GLIS3, LDB1, TFAM, MAFK,
SMARCB1, NFATC2, ZBTB4, HDAC6, FOXP3, VDR, NKX2-2, SETX, ETV7, ZNF148, EHF, TP73, SMARCC2, SOX6, TAF2, SOX7, WNT5A, IRF7, MLX, TCF3, NANOG, TCF7, NR6A1, RUNX3, MYOD1,
RREB1, SMAD2, EGR1, NRIP1, MYB, FOSL2, BACH1, CDX4, PPARG, BHLHE40, DMRTA2, TAF5, NPAS2, CCNT1, NR1D1, TAF7L, RCOR1, PSPC1, MAF1, PARK7, AHR, RFX1, MYPOP, BMAL1, MYOCD,
RFX2, NR2F1, NCOR1, EZH2, ZEB1, SOX5, EOMES, TCF12, ZNF536, NR3C1, FOXA2, NFIB, ZKSCAN3, NR1H3, ESX1, NFAT5, CREB3L1, RUNX1, PTF1A, SOX4, SATB1, NPAS4, SMARCD2, KDM3A, STAT6,
ETS2, RUNX2, GATAD2B, HMGA2, JUND, YY1, NR1I3, DMRTB1, SNCA, RARB, TCF21, CRX, MKX, PAX2, LEF1, FOS, TWIST1, MEOX1, MYBL1, IRF8, NR4A2, NCOA1, ARID3A, MEOX2, TAF1B,
PITX1, PRDM1, CREB3L4, YBX3, IRF3, SMAD4, PRDX5, KMT2A, ESR1, FOXK2, NEUROD1, MXD1, TXK, JUN, THRA, ETV4, KLF11, RNF10, AKNA, ELF4, RAI1, HOXD9, ZNF639, HES1, FOXD1,
CARF, SOX9, FOXA3, NLRC5, BHLHE41, REL, ESRRB, TBX3, SIX3, FOXJ1, TFE3, ASCL1, CEBPA, MZF1, GFI1, ZNF516, MACROH2A2

Set: regulatory region dna binding
Interacting selectively and non-covalently with a DNA region that regulates a DNA-based process. Such processes include transcription, DNA replication, and DNA repair. (Gene Ontology, GO_0000975)
Link: http://amigo.geneontology.org/amigo/term/GO:0000975
